# intersomitic blood vessel

Organism: Mus musculus
Source: Alliance of Genome Resources curated wild-type expression
Aspect: anatomical structure

Genes expressed here (30):
- Aplnr (apelin receptor): (TS15, immunohistochemistry) PMID:18200044
- Vps26b (VPS26 retromer complex component B): (TS19, RNA in situ) PMID:16190980; (TS17, RNA in situ) PMID:16190980; 2 more
- Asb4 (ankyrin repeat and SOCS box-containing 4): (TS19, RNA in situ) PMID:17636018; (TS15, RNA in situ) PMID:17636018; 1 more
- Epas1 (endothelial PAS domain protein 1): (TS17, RNA in situ) PMID:9113979
- Mir126a (microRNA 126a): (TS17, RNA in situ) PMID:18694565
- Tmem204 (transmembrane protein 204): (TS17, RNA in situ) PMID:20439428
- Runx1 (runt related transcription factor 1): (TS17, immunohistochemistry) PMID:27389484
- Kdr (kinase insert domain protein receptor): (TS17, RNA in situ) PMID:10704390; (TS17, RNA in situ) PMID:20439428; 2 more
- Flt4 (FMS-like tyrosine kinase 4): (TS15, knock-in reporter) PMID:9794766
- Fgd5 (FYVE, RhoGEF and PH domain containing 5): (TS16, RNA in situ) PMID:22328776
- Egfl7 (EGF-like domain 7): (TS17, RNA in situ) PMID:18694565
- Cdh5 (cadherin 5): (TS20, immunohistochemistry) PMID:20030844; (TS19, RNA in situ) PMID:8555485
- Gata2 (GATA binding protein 2): (TS17, knock-in reporter) PMID:17395646
- Cd34 (CD34 antigen): (TS15, immunohistochemistry) PMID:7528578; (TS14, immunohistochemistry) PMID:7528578
- Sox18 (SRY (sex determining region Y)-box 18): (TS18, RNA in situ) PMID:10742113; (TS15, RNA in situ) PMID:10742113; 1 more
- Smad9 (SMAD family member 9): (TS15, immunohistochemistry) PMID:20522595
- Flt1 (FMS-like tyrosine kinase 1): (TS15, RNA in situ) PMID:10209122
- Nrp1 (neuropilin 1): (TS20, immunohistochemistry) PMID:10409677
- Apln (apelin): (TS15, immunohistochemistry) PMID:18200044
- Erg (ETS transcription factor): (TS20, immunohistochemistry) PMID:20030844
- Smad1 (SMAD family member 1): (TS15, immunohistochemistry) PMID:20522595
- Notch4 (notch 4): (TS17, RNA in situ) PMID:9189758
- Ephb4 (Eph receptor B4): (TS15, RNA in situ) PMID:11403717; (TS16, knock-in reporter) PMID:10518221
- Procr (protein C receptor, endothelial): (TS15, knock-in reporter) PMID:35587592
- Pecam1 (platelet/endothelial cell adhesion molecule 1): (TS20, immunohistochemistry) PMID:8555485; (TS20, immunohistochemistry) PMID:8980224; 15 more
- Acta2 (actin alpha 2, smooth muscle, aorta): (TS19, immunohistochemistry) PMID:37470182
- Smad5 (SMAD family member 5): (TS15, immunohistochemistry) PMID:20522595
- Kit (Kit proto-oncogene receptor tyrosine kinase): (TS17, immunohistochemistry) PMID:27389484
- Abhd2 (abhydrolase domain containing 2): (TS20, knock-in reporter) PMID:15721306
- Edn1 (endothelin 1): (TS21, RNA in situ) PMID:8575440; (TS17, RNA in situ) PMID:8575440

Further genes annotated to more specific terms (9):
Acvrl1 Dll4 Foxf1 Mapk1 Mapk3 Mmp17 Mtus1 Tek Vezf1

Identifier: EMAPA:37389
Parent terms: is a trunk blood vessel
Child terms with annotated genes: intersomitic artery (11)
